long-chain fatty-acyl-CoA metabolic process (GO:0035336)
Drosophila melanogaster, FlyEnrichr library GO Biological Process GeneRIF Predicted zscore

Set type: genes predicted for the term from their co-expression with genes already linked to it

Genes (104):
- ACC (Acetyl-CoA carboxylase)
- Acer (Angiotensin-converting enzyme-related)
- Acsl (Acyl-CoA synthetase long-chain)
- Adh (Alcohol dehydrogenase)
- AkhR (Adipokinetic hormone receptor)
- Alas (Aminolevulinate synthase)
- Aldh (Aldehyde dehydrogenase)
- Amph (Amphiphysin)
- anchor (anchor)
- Apoltp (Apolipoprotein lipid transfer particle)
- betaTub97EF (beta-Tubulin at 97EF)
- bgm (bubblegum)
- CG6178 (uncharacterized protein)
- CLIP-190 (Cytoplasmic linker protein 190)
- cry (cryptochrome)
- CrzR (Corazonin receptor)
- D2hgdh (D-2-hydroxyglutaric acid dehydrogenase)
- speck (speck)
- daw (dawdle)
- Desat1 (Desaturase 1)
- Dif (Dorsal-related immunity factor)
- DNaseII (Deoxyribonuclease II)
- dsb (debris buster)
- eas (easily shocked)
- Efr (ER GDP-fucose transporter)
- Eno (Enolase)
- fbl (fumble)
- Fer2LCH (Ferritin 2 light chain homologue)
- Fmo-2 (Flavin-containing monooxygenase 2)
- fon (fondue)
- for (foraging)
- foxo (forkhead box, sub-group O)
- Gba1b (Glucocerebrosidase 1b)
- Gk1 (Glycerol kinase 1)
- glob1 (globin 1)
- GNBP3 (Gram-negative bacteria binding protein 3)
- Gnmt (Glycine N-methyltransferase)
- Gpdh1 (Glycerol-3-phosphate dehydrogenase 1)
- gzl (godzilla E3 ubiquitin protein ligase)
- HDAC6 (Histone deacetylase 6)
- Idgf2 (Imaginal disc growth factor 2)
- Idgf4 (Imaginal disc growth factor 4)
- Idh (Isocitrate dehydrogenase)
- if (inflated)
- Indy (I'm not dead yet)
- Iris (iris)
- Irk2 (Inwardly rectifying potassium channel 2)
- Lapsyn (Leucine-rich repeat activity-regulated protein at synapses)
- Lerp (lysosomal enzyme receptor protein)
- Lip4 (Lipase 4)
- Lpin (Lipin)
- LpR1 (Lipophorin receptor 1)
- Lsd-1 (Lipid storage droplet-1)
- Lsd-2 (Lipid storage droplet-2)
- ltl (larval translucida)
- mAcon1 (Mitochondrial aconitase 1)
- Marf (Mitochondrial assembly regulatory factor)
- Mdr50 (Multi drug resistance 50)
- Men (Malic enzyme)
- Mfe2 (peroxisomal Multifunctional enzyme type 2)
- mino (minotaur)
- Mlp84B (Muscle LIM protein at 84B)
- mmy (mummy)
- modSP (modular serine protease)
- Mpc1 (Mitochondrial pyruvate carrier)
- Mtpbeta (Mitochondrial trifunctional protein beta subunit)
- mxt (mextli)
- nec (necrotic)
- Nha1 (Na[+]/H[+] hydrogen antiporter 1)
- Nha2 (Na[+]/H[+] hydrogen antiporter 2)
- Oda (Ornithine decarboxylase antizyme)
- Pdxk (Pyridoxal kinase)
- Pfas (Phosphoribosylformylglycinamidine synthase)
- Pgant4 (Polypeptide N-Acetylgalactosaminyltransferase 4)
- PGRP-LC (Peptidoglycan recognition protein LC)
- Pink1 (PTEN-induced putative kinase 1)
- PKD (Protein Kinase D)
- pug (pugilist)
- pyd3 (pyd3)
- Rift (Riboflavin transporter)
- Rim2 (Replication in mitochondria 2)
- Sap-r (Saposin-related)
- Sesn (Sestrin)
- shd (shade)
- SLC22A (SLC22A family member)
- smp-30 (Senescence marker protein-30)
- SPE (Spatzle-Processing Enzyme)
- Sply (Sphingosine-1-phosphate lyase)
- Spn42Da (Serpin 42Da)
- Spn42Dd (Serpin 42Dd)
- svp (seven up)
- t (tan)
- Tg (Transglutaminase)
- Thor (thor)
- Tps1 (Trehalose-6-phosphate synthase 1)
- Treh (Trehalase)
- tsl (torso-like)
- v (vermilion)
- Vha55 (Vacuolar H[+]-ATPase 55kD subunit)
- wdp (windpipe)
- Wdr62 (WD repeat domain 62)
- whd (withered)
- wupA (wings up A)
- Zasp66 (Z band alternatively spliced PDZ-motif protein 66)
